absent cochlear nerve
Mus musculus, Mouse Genome Informatics, Mammalian Phenotype annotations of single-gene genotypes

absence of the part of the vestibulocochlear nerve [CN VIII] that is peripheral to the cochlear root

Identifier: MP:0004717
Synonyms: absent auditory nerve; absent cochlear part of vestibulocochlear nerve; absent inferior part of vestibulocochlear nerve; absent nervus cochlearis; absent pars cochlearis nervi vestibulocochlearis
Parent terms: is a abnormal cochlear nerve morphology

Genes whose perturbation gives this phenotype (2):
- Hoxa1 (homeobox A1): Hoxa1<tm1Mrc>/Hoxa1<tm1Mrc> PMID:1346922
- Pax2 (paired box 2): Pax2<tm1Pgr>/Pax2<tm1Pgr> PMID:8951055
